Spleen_CT1_CD4+ T Cell
Homo sapiens, Harmonizome dataset HuBMAP ASCT+B Augmented with RNA-seq Coexpression

Set type: cell type
Association: gene-cell type associations from curated genetic association studies
Measurement: association by various assays and literature curation

Genes (10):
CCR5, CD2, CD247, CD3E, CD4, CD8A, GZMA, GZMH, GZMK, JAML
